Organism: Homo sapiens
Source: miEAA, miRWalk GO mature

microRNAs (106):
- hsa-miR-34a-5p
- hsa-miR-423-3p
- hsa-miR-155-5p
- hsa-miR-766-3p
- hsa-miR-15a-5p
- hsa-miR-335-5p
- hsa-miR-26a-5p
- hsa-miR-100-5p
- hsa-let-7b-5p
- hsa-miR-133b
- hsa-miR-21-5p
- hsa-miR-375-3p
- hsa-miR-149-5p
- hsa-miR-122-5p
- hsa-miR-484
- hsa-miR-320a-3p
- hsa-miR-25-3p
- hsa-miR-23b-3p
- hsa-miR-186-5p
- hsa-miR-124-3p
- hsa-miR-192-5p
- hsa-miR-200a-3p
- hsa-miR-33a-5p
- hsa-miR-130a-3p
- hsa-miR-628-3p
- hsa-miR-194-5p
- hsa-miR-16-5p
- hsa-miR-135a-5p
- hsa-miR-30e-5p
- hsa-let-7e-5p
- hsa-miR-135b-5p
- hsa-miR-500a-5p
- hsa-miR-96-5p
- hsa-miR-148b-3p
- hsa-miR-153-3p
- hsa-miR-296-3p
- hsa-miR-331-3p
- hsa-miR-204-5p
- hsa-miR-93-5p
- hsa-miR-17-5p
- hsa-miR-185-5p
- hsa-miR-222-3p
- hsa-miR-324-5p
- hsa-miR-92b-3p
- hsa-miR-339-5p
- hsa-miR-744-5p
- hsa-miR-142-3p
- hsa-let-7f-5p
- hsa-miR-99b-3p
- hsa-miR-424-5p
- hsa-miR-661
- hsa-miR-92a-3p
- hsa-miR-182-5p
- hsa-miR-532-3p
- hsa-miR-132-3p
- hsa-miR-27a-3p
- hsa-let-7a-5p
- hsa-miR-3909
- hsa-miR-877-5p
- hsa-miR-877-3p
- hsa-miR-210-3p
- hsa-miR-214-3p
- hsa-miR-20a-5p
- hsa-miR-24-3p
- hsa-miR-940
- hsa-miR-520c-3p
- hsa-miR-941
- hsa-miR-193b-3p
- hsa-miR-200c-3p
- hsa-miR-133a-3p
- hsa-miR-101-3p
- hsa-miR-188-5p
- hsa-miR-7-5p
- hsa-miR-346
- hsa-miR-615-3p
- hsa-miR-181a-5p
- hsa-miR-1260b
- hsa-miR-505-3p
- hsa-miR-130b-3p
- hsa-let-7d-5p
- hsa-miR-29a-3p
- hsa-miR-106a-5p
- hsa-miR-708-5p
- hsa-miR-1226-3p
- hsa-miR-30a-5p
- hsa-miR-103a-3p
- hsa-miR-196a-5p
- hsa-miR-328-3p
- hsa-miR-1-3p
- hsa-miR-93-3p
- hsa-miR-30c-5p
- hsa-miR-1914-5p
- hsa-miR-98-5p
- hsa-miR-378a-3p
- hsa-miR-9-5p
- hsa-miR-191-3p
- hsa-miR-148a-3p
- hsa-miR-215-5p
- hsa-miR-19b-3p
- hsa-miR-125b-5p
- hsa-miR-221-3p
- hsa-miR-3620-3p
- hsa-miR-191-5p
- hsa-miR-26b-5p
- hsa-miR-10a-5p
- hsa-miR-106b-5p

microRNA set: GO0045202 synapse
